SAGA-type complex
Arabidopsis thaliana, Gene Ontology annotations

A histone acetyltransferase complex that acetylates nucleosomal histones H2B, H3, or H4 and is required for the expression of a subset of Pol II-transcribed genes. This complex includes the acetyltransferases GCN5/KAT2A or PCAF/KAT2B, several proteins of the ADA, SGF and SPT families, and several TBP-associate proteins (TAFs).

Identifier: GO:0070461
Synonyms: SAGA family complex
Parent terms: is a histone acetyltransferase complex
Child terms with annotated genes: SAGA complex (17); SLIK (SAGA-like) complex (2)
Aspect: cellular component
Evidence codes: IBA biological aspect of ancestor; IDA direct assay; IEA electronic annotation; IPI physical interaction

Genes annotated directly (7):
- AT5G58575 (SAGA-associated factor-like protein): part of, IPI with AT2G17930, AT3G27100, AT4G36080, UBP22 PMID:29588169; IBA; IEA
- UBP22 (ubiquitin-specific protease 22): part of, IPI with AT2G17930, AT3G27100, AT4G36080, UBP22 PMID:29588169; IEA
- AT5G22450 (spectrin beta chain, brain): part of, IDA PMID:33737195
- AT4G36080 (phosphotransferases/inositol or phosphatidylinositol kinase): part of, IPI with AT2G17930, AT3G27100, AT4G36080, UBP22 PMID:29588169
- AT2G17930 (Phosphatidylinositol 3- and 4-kinase family protein with FAT domain-containing protein): part of, IPI with AT2G17930, AT3G27100, AT4G36080, UBP22 PMID:29588169
- AT4G29790 (serine/arginine repetitive matrix protein): part of, IDA PMID:33737195
- AT3G27100 (transcription/mRNA export factor): part of, IPI with AT2G17930, AT3G27100, AT4G36080, UBP22 PMID:29588169; IPI with AT5G58575 PMID:29588169; IEA

Genes annotated directly: part of, IEA (5):
AT5G67410, AT2G14850, AT2G24530, AT4G31440, AT4G33890

Further genes annotated to more specific terms (10):
TAFII59, TAF6B, TAF5, AT1G72390, SGF29a, TAFII15, TAF12, TAFII21, EER4, SGF29b
